Gene list: MP:0012136 absent forebrain
Species: Mus musculus
Database: Enrichr library MGI Mammalian Phenotype 2017
Set type: genes associated with a phenotype

Genes (12):
Pdpk1, Ptch1, Hhex, Lhx1, Ssbp3, Npm1, Folr1, Smad5, Apc, Axin1, Nodal, Rax
